MP:0000859 abnormal somatosensory cortex morphology
Mus musculus, Enrichr library MGI Mammalian Phenotype 2017

Set type: genes associated with a phenotype

Genes (12):
- Arhgap33 (Rho GTPase activating protein 33)
- Arx (aristaless related homeobox)
- Bhlhe22 (basic helix-loop-helix family, member e22)
- Braf (B-Raf proto-oncogene, serine/threonine kinase)
- Chrna7 (cholinergic receptor, nicotinic, alpha polypeptide 7)
- Dlg3 (discs large MAGUK scaffold protein 3)
- Dyrk1a (dual-specificity tyrosine phosphorylation regulated kinase 1a)
- Ephb1 (Eph receptor B1)
- Fyn (Fyn proto-oncogene, Src family tyrosine kinase)
- Mapt (microtubule-associated protein tau)
- Tuba1a (tubulin, alpha 1A)
- Wdfy3 (WD repeat and FYVE domain containing 3)
